# negative regulation of chondrocyte development

Organism: Rattus norvegicus
Source: Gene Ontology annotations
Aspect: biological process
Evidence codes: IBA biological aspect of ancestor; ISO sequence orthology

Any process that decreases the rate, frequency, or extent of the process whose specific outcome is the progression of a chondrocyte over time, from its commitment to its mature state. Chondrocyte development does not include the steps involved in committing a chondroblast to a chondrocyte fate.

Genes annotated directly (3):
- Pthlh (parathyroid hormone-like hormone): acts upstream of or within, ISO
- Rflnb (refilin B): acts upstream of or within, ISO | involved in, IBA
- Rflna (refilin A): acts upstream of or within, ISO

Identifier: GO:0061182
Parent terms: is a negative regulation of cell development; is a negative regulation of chondrocyte differentiation; is a regulation of chondrocyte development
Regulates: negatively regulates chondrocyte development
